Organism: Homo sapiens
Source: miEAA, NPInter mature

microRNAs (9):
- hsa-miR-10b-3p
- hsa-miR-129-2-3p
- hsa-miR-129-5p
- hsa-miR-3529-5p
- hsa-miR-365a-3p
- hsa-miR-365b-3p
- hsa-miR-379-3p
- hsa-miR-490-3p
- hsa-miR-670-5p

microRNA set: ATG13
